# abnormal pinna cartilage morphology

Organism: Mus musculus
Source: Mouse Genome Informatics, Mammalian Phenotype annotations of single-gene genotypes

any structural anomaly of the elastic cartilage component of the auricles

Genes whose perturbation gives this phenotype (2):
- Edil3 (EGF-like repeats and discoidin I-like domains 3): Edil3<Tg(lacZ)1Tq>/Edil3<Tg(lacZ)1Tq> PMID:27505251
- Lamc2 (laminin, gamma 2): Lamc2<jeb>/Lamc2<jeb> PMID:20336083

Identifier: MP:0030423
Synonyms: abnormal auricular cartilage morphology
Parent terms: is a abnormal outer ear cartilage morphology
